invasive filamentous growth (GO:0036267)
Saccharomyces cerevisiae, YeastEnrichr library GO Biological Process 2018

Set type: genes annotated to a Gene Ontology biological process

Genes (47):
ARF3, ASC1, BUD2, CDC42, DIA1, DIA2, DIA3, DSE1, EMP70, FIG2, FLO10, FLO11, FUS3, GAL83, GPA2, GPB1, GPB2, GPG1, GPR1, KSS1, NCS2, OSH3, POF1, PTP1, RGA1,
RIM20, RIM21, RIM8, RXT2, SIP2, SNF1, SPA2, SPH1, SPT3, STE11, STE12, STE20, STE4, STE5, STE7, TEC1, TMN2, TMN3, TPK2, UBA4, URM1, WHI3
